Organism: Mus musculus
Source: Gene Ontology annotations
Aspect: biological process
Evidence codes: IEA electronic annotation; IMP mutant phenotype; ISO sequence orthology; ISS sequence or structural similarity

Genes annotated directly (12):
- C9orf72 (C9orf72, member of C9orf72-SMCR8 complex): involved in, IMP PMID:27723745; IEA; ISO
- Csf3 (colony stimulating factor 3 (granulocyte)): involved in, IEA; ISO
- Evl (Ena-vasodilator stimulated phosphoprotein): involved in, IEA
- Gja1 (gap junction protein, alpha 1): involved in, ISO
- Hax1 (HCLS1 associated X-1): involved in, IEA; ISO
- Inppl1 (inositol polyphosphate phosphatase-like 1): involved in, ISS
- Map3k1 (mitogen-activated protein kinase kinase kinase 1): involved in, IEA
- Myh9 (myosin, heavy polypeptide 9, non-muscle): involved in, ISO
- Pfn1 (profilin 1): involved in, IEA
- Pik3ca (phosphatidylinositol-4,5-bisphosphate 3-kinase catalytic subunit alpha): involved in, IMP PMID:30568254
- Rgs4 (regulator of G-protein signaling 4): involved in, ISO
- Xirp2 (xin actin-binding repeat containing 2): involved in, IMP PMID:25772365

Further genes annotated to more specific terms (261):
Wasf3, Rock2, Arfip1, Add1, Pik3r2, Lima1, Tlr2, Tgfbr1, Pfn2, Arhgap18, Rhoa, Mrtfa, Ctnna2, Tacstd2, Gsn, Nf2, Smad3, Nckap1l, Rhoc, Arhgef5, Magel2, Alms1, Cyria, Synpo2, Synpo2l,
Eps8, Cyrib, Ccl21a, Kirrel1, Washc5, Cd47, Capza2, Cfl2, Capza1b, Eln, Lpar1, Abl1, Rhpn1, Dlc1, Nck2, Id1, Dnai3, Fhod1, Carmil2, Grb2, Abi2, Cdc42ep5, Avil, Twf2, Shank3,
Tmsb15b2, Fhod3, Plekhg2, Myoc, Actr3, Coro2b, Pak2, Fchsd2, Kank1, Gmfg, Ppm1f, Dbn1, Vill, Arf1, Arf6, Inpp5k, Clasp2, Ppm1e, Flii, Stmn1, Asap3, Kiss1r, Sdc4, Fmn1, Pecam1,
Tesk1, Tgfb3, Synpo, Washc1, Ccl11, Swap70, Limk1, Itgb1bp1, Washc4, Nckap1, Shank1, Arfgef1, Wasf2, Ccn2, Rab40b, F11r, Sh3bp1, Tmod1, Gpr65, Fer, Hip1r, Prkcq, Washc2, Actn2, Rac1,
Capn1, Pfn3, Clasp1, Gm14137, Rhpn2, Trim27, Kank3, Gmfb, Rdx, Rasa1, Myadm, Nphs1, Arhgap35, Capg, Arfip2, Tpm1, Plekhh2, Kank2, Baiap2l2, S100a10, Arhgap6, Mtss1, Pik3r1, Pick1, Actg1,
Phldb2, Slit2, F2rl1, Tmsb4x, Baiap2, Ccl26, Ccl21b, Tmod3, Sh3pxd2b, Add2, Pycard, Snx9, Fchsd1, Serpinf2, Clec2i, Dlg1, Sorbs3, Carmil1, Nrp1, Brk1, Lrrc78, Sema5a, Tac1, Ppfia1, Coro1b,
Cit, Arhgef10, Cdc42ep1, Pxn, Arhgap40, Whamm, Arpc5l, Mtor, Epha1, Abitram, Esam, Cx3cl1, Pak3, Cdc42, Fermt2, Arhgap28, Pfn5, Arhgef18, Ttc8, Tjp1, Add3, Coro1a, Specc1l, Pdxp, Wdr1,
Dstn, Myo1c, Daam2, Arhgef10l, Ssh3, Svil, Cdc42ep4, Arhgef15, Bin1, Oaz3, Ccl24, Flna, Lats1, Vasp, Was, Ssh1, Ppp1r9a, Capzb, Cdc42ep2, Capza3, Ccdc88a, Tacr1, Rgcc, Tmod4, Naa80,
Wasf1, Cfl1, Lmod1, Cttn, Carmil3, Braf, Gba2, Icam1, Apoa1, Vil1, Cracd, Baiap2l1, Nox4, Mkks, Met, Wnt4, Mlst8, Ptk2b, Limch1, Scin, Prkce, Kank4, Prkn, Washc3, Frmd7,
Alox15, Tsc1, Twf1, Arap1, Lmod2, S1pr1, Arpc2, Dbnl, Ptger4, Tmod2, Tmeff2, Plek, Rapgef3, Cgnl1, Cyfip2, Lmod3, Pak1, Cyfip1, Rnh1, Shroom2, Mtpn, Ssh2, Prkcd, Prex1, Ap1ar,
Cotl1, Rictor, Pdlim4, Hcls1, Arpc5, Capza1, Bbs4, Cdc42ep3, Nck1, Arpin, Bag4

GO term: regulation of actin filament organization
Any process that modulates the frequency, rate or extent of actin filament organization.
Identifier: GO:0110053
Parent terms: is a regulation of actin cytoskeleton organization; is a regulation of supramolecular fiber organization
Regulates: regulates actin filament organization
Child terms with annotated genes: regulation of actin polymerization or depolymerization (155); regulation of actin filament bundle assembly (117); regulation of actin nucleation (38)
